Mo-molybdopterin cofactor biosynthetic process
Drosophila melanogaster, Gene Ontology annotations

The chemical reactions and pathways resulting in the formation of the Mo-molybdopterin cofactor, essential for the catalytic activity of some enzymes. The cofactor consists of a mononuclear molybdenum (Mo) ion coordinated by one or two molybdopterin ligands.

Identifier: GO:0006777
Synonyms: Mo-molybdopterin cofactor anabolism; Mo-molybdopterin cofactor biosynthesis; Mo-molybdopterin cofactor formation; Mo-molybdopterin cofactor synthesis; Moco biosynthesis; Moco biosynthetic process
Parent terms: is a Mo-molybdopterin cofactor metabolic process; is a molybdopterin cofactor biosynthetic process
Aspect: biological process
Evidence codes: IBA biological aspect of ancestor; IEA electronic annotation; IMP mutant phenotype; ISS sequence or structural similarity; NAS non-traceable author statement; TAS traceable author statement

Genes annotated directly (7):
- cin (cinnamon): involved in, IMP PMID:29491838; IEA; IBA
- mal (maroon-like): involved in, IMP PMID:29491838; IEA; ISS
- Mocs1 (Molybdenum cofactor synthesis 1): involved in, TAS PMID:29491838; IEA; ISS; IBA
- Mocs2A (Molybdenum cofactor synthesis 2A): involved in, NAS PMID:29491838; IEA; ISS; IBA
- Mocs2B (Molybdenum cofactor synthesis 2B): involved in, IMP PMID:29491838; IEA; ISS
- Nfs1 (Nfs1 cysteine desulfurase): involved in, NAS PMID:29491838
- Uba4 (Ubiquitin-like activating enzyme 4): involved in, IMP PMID:29491838; ISS; IEA
